GO term: regulation of ribosome biogenesis
Species: Canis lupus familiaris
Database: Gene Ontology annotations
Description: Any process that modulates the rate, frequency or extent of ribosome biogenesis. Ribosome biogenesis is the cellular process that results in the biosynthesis of constituent macromolecules, assembly, and arrangement of constituent parts of ribosome subunits.
Identifier: GO:0090069
Parent terms: is a regulation of cellular component biogenesis
Regulates: regulates ribosome biogenesis
Child terms with annotated genes: positive regulation of ribosome biogenesis (1); negative regulation of ribosome biogenesis (2)
Aspect: biological process
Evidence codes: IEA electronic annotation

Genes annotated directly: involved in, IEA (5):
- ZNF574 (zinc finger protein 574)
- AIRIM (AFG2 interacting ribosome maturation factor)
- CINP (cyclin dependent kinase 2 interacting protein)
- METTL18 (methyltransferase 18, RPL3 N3(tau)-histidine)
- AFG2B (AFG2 AAA ATPase homolog B)

Further genes annotated to more specific terms (3):
A0A8I3RYR0, MALSU1, USP16
